Gene list: Congenital Genu Recurvatum
Species: Homo sapiens
Database: Harmonizome dataset DisGeNET Gene-Disease Associations
Link: https://www.disgenet.org/browser/0/1/0/C0152235
Set type: disease
Association: gene-disease associations curated from genetic association studies
Measurement: genetic association by data aggregation from genome-wide association and other genetic association studies

Genes (26):
ADRB2 ANO5 AP4B1 AP4E1 AP4M1 AP4S1 CANT1 CDT1 COL1A2 COL5A1 COMP CTDP1 FBN1 FGD1 FTO GRIA3 HRAS KRAS MCOLN1 NRAS PTEN SH3PXD2B SKI SLC6A9 TRIP11
XYLT1
